urocanate hydratase activity
Bos taurus, Gene Ontology annotations

Catalysis of the reaction: 4-imidazolone-5-propanoate + H+ = trans-urocanate + H2O.

Identifier: GO:0016153
Parent terms: is a hydro-lyase activity
Aspect: molecular function
Evidence codes: IEA electronic annotation

Genes annotated directly (1):
- UROC1 (urocanate hydratase 1): enables, IEA
